# negative regulation of thymocyte apoptotic process (GO:0070244)

Organism: Rattus norvegicus
Source: miEAA, GO Annotations indirect mature

microRNAs (2):
rno-miR-206-3p, rno-miR-433-3p
